JUN kinase activity
Xenopus tropicalis, Gene Ontology annotations

Catalysis of the reaction: JUN + ATP = JUN phosphate + ADP. This reaction is the phosphorylation and activation of members of the JUN family, a gene family that encodes nuclear transcription factors.

Identifier: GO:0004705
Synonyms: JNK
Parent terms: is a MAP kinase activity
Aspect: molecular function
Evidence codes: IBA biological aspect of ancestor

Genes annotated directly (2):
- mapk10 (mitogen-activated protein kinase 10): enables, IBA
- mapk8 (mitogen-activated protein kinase 8): enables, IBA
